Organism: Caenorhabditis elegans
Source: WormEnrichr library GO Biological Process AutoRIF Predicted zscore
Set type: genes predicted for the term from their co-expression with genes already linked to it

Genes (200):
rev-3, mrp-4, zyg-11, hcp-1, K11H3.8, K12D12.5, F26G1.1, F55A11.7, wee-1.3, nemp-1, orc-1, mip-2, par-3, H05L14.2, cgh-1, sun-1, usip-1, C06A1.4, F23D12.2, dgtr-1, gls-1, R07B7.2, ifet-1, icp-1, Y57A10A.31,
zim-3, klc-1, srgp-1, nmy-2, cyp-31A2, gon-14, plk-1, mex-1, snpc-1.2, cpar-1, Y43E12A.3, puf-8, pid-5, ntl-2.2, C50F2.2, ufd-3, C01F1.6, athp-1, mut-7, puf-11, ect-2, gfat-2, zyg-9, F54E12.2, rcor-1,
kca-1, C50B6.3, elli-1, cey-2, D1044.6, lex-1, wago-1, rme-2, cdc-48.1, memi-2, pup-2, nfx-1, xnd-1, ima-2, gyg-2, npp-9, R119.1, H04D03.2, plk-3, T13F2.6, egg-2, pole-1, dagl-2, gld-3, npp-14,
tbc-2, gln-5, tbcd-1, clk-2, parp-1, R10H10.7, F19B10.5, tdc-1, F56C9.6, T19B4.5, pqn-59, egg-6, C27C12.3, C08F8.3, wdr-5.3, nos-1, ced-3, gldi-5, mip-1, egg-3, cye-1, inpp-4B, abi-1, Y53C12A.11, C50E3.5,
hrde-1, mre-11, cbd-1, T24D1.3, uba-1, hpo-40, rtel-1, C14B1.7, Y65A5A.2, cpg-4, meg-1, ZK973.1, F31F6.3, memi-1, R06C7.2, kin-4, K09E3.7, zipt-7.1, K11H3.4, dna-2, gsox-1, chs-1, F31F6.1, daz-1, oma-2,
R04D3.3, sumv-1, xpf-1, smc-6, let-99, Y56A3A.16, lotr-1, F45F2.10, F31F6.2, sep-1, plk-2, T07C4.3, rga-3, ubxn-6, chl-1, duo-1, npp-7, mrp-7, daf-18, egg-1, glp-1, B0432.8, gla-3, rad-54.L, aka-1,
egg-4, cpg-1, ptr-2, glh-2, deps-1, cey-3, msh-6, gld-1, pgap-1, T11G6.5, C27D9.1, puf-10, ztf-20, ima-1, zif-1, nefr-1, W06B4.1, zwl-1, F25G6.9, perm-1, rmh-1, marc-3, npp-10, wago-4, T01C3.3,
maph-1.2, samp-1, ints-2, wrn-1, puf-6, gld-4, cpb-3, puf-5, rskn-1, mex-5, ent-5, rnp-8, pold-1, Y59A8B.21, puf-3, sel-5, C16C8.12, acs-13, sqv-5, puf-7, klp-19, ptc-1, ani-2, memi-3, oops-1

Gene list: oocyte development (GO:0048599)
